Gene set: Fleck corneal dystrophy ORPHA:98970
Species: Homo sapiens
Database: Enrichr library Orphanet Augmented 2021
Set type: genes associated with a disease
Resource: http://www.orphadata.org/

Genes (101):
- NIPBL (NIPBL cohesin loading factor)
- DDX6 (DEAD-box helicase 6)
- RIC1 (RIC1 partner of RAB6A GEF complex)
- ZNF292 (zinc finger protein 292)
- CEP350 (centrosomal protein 350)
- GPATCH2L (G-patch domain containing 2 like)
- HELZ (helicase with zinc finger)
- MACF1 (microtubule actin crosslinking factor 1)
- YTHDC2 (YTH N6-methyladenosine RNA binding protein C2)
- FRYL (FRY like transcription coactivator)
- KAT6A (lysine acetyltransferase 6A)
- TTC21B (tetratricopeptide repeat domain 21B)
- PHF3 (PHD finger protein 3)
- KDM5A (lysine demethylase 5A)
- CCNT2 (cyclin T2)
- SMG1P1 (SMG1 pseudogene 1)
- EPS15 (epidermal growth factor receptor pathway substrate 15)
- SMG1 (SMG1 nonsense mediated mRNA decay associated PI3K related kinase)
- CEP192 (centrosomal protein 192)
- TPP2 (tripeptidyl peptidase 2)
- SETD2 (SET domain containing 2, histone lysine methyltransferase)
- OSBPL8 (oxysterol binding protein like 8)
- RANBP2 (RAN binding protein 2)
- AKAP11 (A-kinase anchoring protein 11)
- RAPGEF6 (Rap guanine nucleotide exchange factor 6)
- ZBTB11 (zinc finger and BTB domain containing 11)
- DICER1 (dicer 1, ribonuclease III)
- NIN (ninein)
- BIRC6 (baculoviral IAP repeat containing 6)
- ERCC6L2 (ERCC excision repair 6 like 2)
- TAOK1 (TAO kinase 1)
- MED13L (mediator complex subunit 13L)
- ATAD2B (ATPase family AAA domain containing 2B)
- ATG2B (autophagy related 2B)
- VPS13B (vacuolar protein sorting 13 homolog B)
- BRWD3 (bromodomain and WD repeat domain containing 3)
- MKLN1 (muskelin 1)
- VPS13C (vacuolar protein sorting 13 homolog C)
- CDK13 (cyclin dependent kinase 13)
- SMCHD1 (structural maintenance of chromosomes flexible hinge domain containing 1)
- MED13 (mediator complex subunit 13)
- UBXN7 (UBX domain protein 7)
- BOD1L1 (biorientation of chromosomes in cell division 1 like 1)
- BDP1 (BDP1 general transcription factor IIIB subunit)
- ZNF236 (zinc finger protein 236)
- BTAF1 (B-TFIID TATA-box binding protein associated factor 1)
- PTAR1 (protein prenyltransferase alpha subunit repeat containing 1)
- BRAF (B-Raf proto-oncogene, serine/threonine kinase)
- INO80D (INO80 complex subunit D)
- DMXL1 (Dmx like 1)
- ZDHHC17 (zDHHC palmitoyltransferase 17)
- PCM1 (pericentriolar material 1)
- ROCK1 (Rho associated coiled-coil containing protein kinase 1)
- USP34 (ubiquitin specific peptidase 34)
- DYRK1A (dual specificity tyrosine phosphorylation regulated kinase 1A)
- PIKFYVE (phosphoinositide kinase, FYVE-type zinc finger containing)
- SCAF11 (SR-related CTD associated factor 11)
- HERC1 (HECT and RLD domain containing E3 ubiquitin protein ligase family member 1)
- ZNF81 (zinc finger protein 81)
- N4BP2 (NEDD4 binding protein 2)
- PARGP1 (PARG pseudogene 1)
- TAF1 (TATA-box binding protein associated factor 1)
- USP24 (ubiquitin specific peptidase 24)
- SETX (senataxin)
- ZC3H11A (zinc finger CCCH-type containing 11A)
- VCPIP1 (valosin containing protein interacting protein 1)
- SCAF8 (SR-related CTD associated factor 8)
- XRN1 (5'-3' exoribonuclease 1)
- WAPL (WAPL cohesin release factor)
- SENP6 (SUMO specific peptidase 6)
- TASOR (transcription activation suppressor)
- ZNF644 (zinc finger protein 644)
- JMJD1C (jumonji domain containing 1C)
- ATM (ATM serine/threonine kinase)
- MYSM1 (Myb like, SWIRM and MPN domains 1)
- RICTOR (RPTOR independent companion of MTOR complex 2)
- KMT2C (lysine methyltransferase 2C)
- MGA (MAX dimerization protein MGA)
- TRIP12 (thyroid hormone receptor interactor 12)
- UBR1 (ubiquitin protein ligase E3 component n-recognin 1)
- ZNF451 (zinc finger protein 451)
- ARFGEF1 (ARF guanine nucleotide exchange factor 1)
- MYCBP2 (MYC binding protein 2)
- SHPRH (SNF2 histone linker PHD RING helicase)
- NR2C2 (nuclear receptor subfamily 2 group C member 2)
- BLTP1 (bridge-like lipid transfer protein family member 1)
- ZMYM2 (zinc finger MYM-type containing 2)
- CHD9 (chromodomain helicase DNA binding protein 9)
- ACAP2 (ArfGAP with coiled-coil, ankyrin repeat and PH domains 2)
- TRAPPC8 (trafficking protein particle complex subunit 8)
- WASHC4 (WASH complex subunit 4)
- PHIP (PHIP subunit of CUL4-Ring ligase complex)
- TRPM7 (transient receptor potential cation channel subfamily M member 7)
- SPG11 (SPG11 vesicle trafficking associated, spatacsin)
- TRAPPC11 (trafficking protein particle complex subunit 11)
- NUFIP2 (nuclear FMR1 interacting protein 2)
- SMG1P3 (SMG1 pseudogene 3)
- PPIP5K2 (diphosphoinositol pentakisphosphate kinase 2)
- HEATR5B (HEAT repeat containing 5B)
- UBR5 (ubiquitin protein ligase E3 component n-recognin 5)
- MON2 (MON2 regulator of endosome-to-Golgi trafficking)
